Organism: Homo sapiens
Source: DisGeNET, curated associations
Class: Disease or Syndrome

Associated genes (16):
- FLNA (filamin A): score 0.68; CTD, GENOMICS_ENGLAND, ORPHANET, UNIPROT; 7 papers
- BCL2 (BCL2 apoptosis regulator): score 0.30; CTD; 1 papers
- COL2A1 (collagen type II alpha 1 chain): score 0.30; CTD; 1 papers
- COL9A1 (collagen type IX alpha 1 chain): score 0.30; CTD; 2 papers
- COL11A1 (collagen type XI alpha 1 chain): score 0.30; CTD; 1 papers
- FLT1 (fms related receptor tyrosine kinase 1): score 0.30; CTD; 1 papers
- GLB1 (galactosidase beta 1): score 0.30; CTD; 1 papers
- HSPG2 (heparan sulfate proteoglycan 2): score 0.30; CTD; 2 papers
- KDR (kinase insert domain receptor): score 0.30; CTD; 1 papers
- TRAPPC2 (trafficking protein particle complex subunit 2): score 0.30; CTD; 0 papers
- VEGFA (vascular endothelial growth factor A): score 0.30; CTD; 1 papers
- CHST3 (carbohydrate sulfotransferase 3): score 0.30; CTD; 1 papers
- ADAMTSL2 (ADAMTS like 2): score 0.30; CTD; 1 papers
- DLL3 (delta like canonical Notch ligand 3): score 0.30; CTD; 1 papers
- SOST (sclerostin): score 0.30; CTD; 0 papers
- TRPV4 (transient receptor potential cation channel subfamily V member 4): score 0.30; CTD; 1 papers

Disease: Melnick-Needles Syndrome
UMLS: C0025237
